# G-protein coupled receptor signaling pathway, coupled to cyclic nucleotide second messenger (GO:0007187)

Organism: Danio rerio
Source: FishEnrichr library GO Biological Process 2018
Set type: genes annotated to a Gene Ontology biological process

Genes (51):
- si:ch211-207c7
- si:dkey-148a17
- mchr1b (melanin-concentrating hormone receptor 1b)
- adra1aa (adrenoceptor alpha 1Aa)
- or90h4 (odorant receptor, family 90, subfamily H, member 4)
- gna11a (G protein subunit alpha 11a)
- drd2a (dopamine receptor D2a)
- ltb4r (leukotriene B4 receptor)
- taar12m (trace amine associated receptor 12m)
- htr6 (5-hydroxytryptamine receptor 6)
- adra2da (adrenergic, alpha-2D-, receptor a)
- galr2b (galanin receptor 2b)
- cysltr2a (cysteinyl leukotriene receptor 2a)
- galr1b (galanin receptor 1b)
- htr1d (5-hydroxytryptamine receptor 1D)
- or92a7 (odorant receptor, family 92, subfamily A, member 7)
- si:dkeyp-3f10
- or92a2 (odorant receptor, family 92, subfamily A, member 2)
- drd2b (dopamine receptor D2b)
- chrm2b (cholinergic receptor, muscarinic 2b)
- cysltr2b (cysteinyl leukotriene receptor 2b)
- sstr2b (somatostatin receptor 2b)
- galr1a (galanin receptor 1a)
- adra2db (adrenergic, alpha-2D-, receptor b)
- adra1ab (adrenoceptor alpha 1Ab)
- or92a1 (odorant receptor, family 92, subfamily A, member 1)
- htr1fa (5-hydroxytryptamine receptor 1Fa)
- drd2l (dopamine receptor D2 like)
- sstr2a (somatostatin receptor 2a)
- mchr2
- taar19t (trace amine associated receptor 19t)
- taar19s (trace amine associated receptor 19s)
- ltb4r2b (leukotriene B4 receptor 2b)
- si:zfos-169g10
- mchr1a (melanin-concentrating hormone receptor 1a)
- htr1b (5-hydroxytryptamine receptor 1B)
- chrm2a (cholinergic receptor, muscarinic 2a)
- chrm1a (cholinergic receptor, muscarinic 1a)
- taar19g (trace amine associated receptor 19g)
- adra1bb (adrenoceptor alpha 1Bb)
- htr1fb (5-hydroxytryptamine receptor 1Fb)
- htr4 (5-hydroxytryptamine receptor 4)
- adra1ba (adrenoceptor alpha 1Ba)
- htr1e (5-hydroxytryptamine receptor 1E)
- htr2b (5-hydroxytryptamine receptor 2B)
- gna12a (G protein subunit alpha 12a)
- ltb4r2a (leukotriene B4 receptor 2a)
- chrm1b (cholinergic receptor, muscarinic 1b)
- sstr1b (somatostatin receptor 1b)
- sstr1a (somatostatin receptor 1a)
- galr2a (galanin receptor 2a)
